Gene set: MP_ABNORMAL_RETROSPLENIAL_GRANULAR_CORTEX_MORPHOLOGY
Species: Mus musculus
Database: MSigDB 2026.2.Mm, Mammalian Phenotype Ontology
Description: any structural anomaly of the subregion consisting of two divisions of the retrosplenial cotex, retrosplenial granular cortex A(Rga) and retrosplenial granular cortex B (Rgb), which receive dense projections from the hippocampal formation
Exact source: MP:0012451

Members (5):
Ppp4c, Chd7, Tbx6, Tlcd3b, Magee2
